Set: NEPHROLITHIASIS
Species: Homo sapiens
Database: Enrichr library Jensen DISEASES Curated 2025
Set type: genes associated with a disease
Resource: http://diseases.jensenlab.org/

Genes (9):
- KL (klotho)
- SLC26A1 (solute carrier family 26 member 1)
- CLDN14 (claudin 14)
- FGF23 (fibroblast growth factor 23)
- SPP1 (secreted phosphoprotein 1)
- CYP27B1 (cytochrome P450 family 27 subfamily B member 1)
- CASR (calcium sensing receptor)
- IL1RN (interleukin 1 receptor antagonist)
- ORAI1 (ORAI calcium release-activated calcium modulator 1)
